# negative regulation of interleukin-6 production (GO:0032715)

Organism: Rattus norvegicus
Source: miEAA, GO Annotations indirect mature

microRNAs (11):
- rno-miR-199a-5p
- rno-miR-181c-5p
- rno-miR-100-5p
- rno-miR-30e-5p
- rno-miR-99a-5p
- rno-miR-27a-3p
- rno-miR-99b-5p
- rno-miR-383-5p
- rno-miR-29a-3p
- rno-miR-223-3p
- rno-miR-30a-3p
